Organism: Gallus gallus
Source: Gene Ontology annotations
Aspect: biological process
Evidence codes: IBA biological aspect of ancestor; IEA electronic annotation; ISS sequence or structural similarity

Genes annotated directly (5):
- RGCC (regulator of cell cycle): involved in, IBA; IEA
- PIK3CD (phosphatidylinositol-4,5-bisphosphate 3-kinase catalytic subunit delta): involved in, IEA; IBA
- LOC107051846 (uncharacterized LOC107051846): involved in, IBA; IEA
- MYO16 (myosin XVI): involved in, IBA; IEA
- GATA3 (GATA binding protein 3): involved in, ISS; IEA

Genes annotated directly: involved in, IBA (5):
PIK3C2B, PIK3C2A, A0A8V0YJ50, PIK3C2G, IRS4

Genes annotated directly: involved in, IEA (19):
- ADAM17 (ADAM metallopeptidase domain 17)
- ATG14 (autophagy related 14)
- C1QBP (complement C1q binding protein)
- EGFR (epidermal growth factor receptor)
- ERBB2 (erb-b2 receptor tyrosine kinase 2)
- ERBB3 (erb-b2 receptor tyrosine kinase 3)
- LRP2 (LDL receptor related protein 2)
- MTOR (mechanistic target of rapamycin)
- NYAP2 (neuronal tyrosine-phosphorylated phosphoinositide-3-kinase adaptor 2)
- PDK1 (pyruvate dehydrogenase kinase 1)
- PEAR1 (platelet endothelial aggregation receptor 1)
- PIK3CA (phosphatidylinositol-4,5-bisphosphate 3-kinase catalytic subunit alpha)
- PIK3CB (phosphatidylinositol-4,5-bisphosphate 3-kinase catalytic subunit beta)
- PIK3CG (phosphatidylinositol-4,5-bisphosphate 3-kinase catalytic subunit gamma)
- PIK3R1 (phosphoinositide-3-kinase regulatory subunit 1)
- PIK3R2 (phosphoinositide-3-kinase regulatory subunit 2)
- PIK3R4 (phosphoinositide-3-kinase regulatory subunit 4)
- PLEKHA1 (pleckstrin homology domain containing A1)
- STAT3 (signal transducer and activator of transcription 3)

GO term: phosphatidylinositol 3-kinase/protein kinase B signal transduction
An intracellular signaling cassette that starts with phosphatidylinositol 3-kinase (PI3K) activation, production of phosphatidylinositol 3-phosphate (PI3P), activation of PDK1, which recruits and ending with the activation of protein kinase B (PKB, also known as Akt). PI3K is activated by cell surface receptors. Note that PTEN is an inhibitor of the pathway.
Identifier: GO:0043491
Synonyms: phosphatidylinositol 3-kinase signaling/protein kinase B signal transduction; PI3K-PKB/Akt pathway; PI3K/Akt signal transduction; PI3K/PKB signal transduction
Parent terms: is a intracellular signaling cassette
